Gene set: hs578t
Species: Homo sapiens
Database: Harmonizome dataset GeneRIF Biological Term Annotations
Set type: biological term
Association: gene-biological term associations from literature-supported statements describing functions of genes
Measurement: association by literature curation

Genes (12):
ARRB1, CASP2, CASP8, ESR1, ESR2, HOPX, HOXA5, IGFBP3, RB1, RHOC, SCGB1D2, SIRPA
